Curated Gene Ontology annotations of one organism
Evidence codes: IPI physical interaction; ISS sequence or structural similarity

protein binding (molecular function, GO:0005515)
- P04517 (Genome polyprotein): enables, IPI with UniProtKB:A0A1U8GR65 PMID:15842624; enables, IPI with UniProtKB:A0A3Q7FGP1 PMID:22242134; enables, IPI with UniProtKB:Q4VQY3 PMID:22242134

host cell cytoplasm (cellular component, GO:0030430)
- P04517: located in, ISS

host cell cytoplasmic vesicle (cellular component, GO:0044161)
- P04517: located in, ISS

host cell nucleus (cellular component, GO:0042025)
- P04517: located in, ISS

Organism: Tobacco etch virus
